microRNA set: RP11-400F19.18
Species: Homo sapiens
Database: miEAA, NPInter mature

microRNAs (12):
hsa-miR-103a-2-5p hsa-miR-154-3p hsa-miR-15b-5p hsa-miR-16-1-3p hsa-miR-195-3p hsa-miR-214-5p hsa-miR-296-3p hsa-miR-339-5p hsa-miR-409-5p hsa-miR-424-5p hsa-miR-497-3p hsa-miR-503-3p
